Organism: Homo sapiens
Source: Harmonizome dataset COSMIC Cell Line Gene CNV Profiles
Set type: cell line
Association: gene-cell line associations by copy number variation of gene across cell lines
Measurement: copy number variation by microarray

Low copy number (3):
- NF2 (NF2, moesin-ezrin-radixin like (MERLIN) tumor suppressor)
- MID1 (midline 1)
- BTNL3 (butyrophilin like 3)

Set: HEY
Human ovarian carcinoma cell line. (BRENDA Tissue and Enzyme Source Ontology, BTO_0002590)
